# ABLUKAST

Organism: Homo sapiens
Source: Probes & Drugs

Targets (5):
- TBXAS1 (thromboxane A synthase 1): biochemical pActivity 5.22
- LTB4R (leukotriene B4 receptor): biochemical pActivity 6.5
- CYSLTR1 (cysteinyl leukotriene receptor 1): biochemical pActivity 5.4
- PDE1A (phosphodiesterase 1A): biochemical pActivity 4.44
- LTB4R2 (leukotriene B4 receptor 2): biochemical pActivity 6.5
